Organism: Drosophila melanogaster
Source: Alliance of Genome Resources curated wild-type expression

Genes expressed here (8):
- AstC-R2 (Allatostatin C receptor 2): (adult stage, RNA in situ) PMID:12167655
- ort (ora transientless): (adult stage, RT-PCR) PMID:18632929
- dac (dachshund): (larval stage, immunohistochemistry) PMID:11182084
- gcm (glial cells missing): (third instar larval stage, in situ reporter) PMID:16242405
- CadN (Cadherin-N): (pharate adult stage P12(i), immunohistochemistry) PMID:18400161; (pupal stage P6, immunohistochemistry) PMID:18400161; 11 more
- elav (embryonic lethal abnormal vision): (pharate adult stage P9, immunohistochemistry) PMID:1716300
- Fas2 (Fasciclin 2): (third instar larval stage, immunohistochemistry) PMID:15525663
- AstC-R1 (Allatostatin C receptor 1): (adult stage, RNA in situ) PMID:12167655

Further genes annotated to more specific terms (16):
NetA alpha-Man-Ia nAChRalpha7 NetB nAChRalpha4 Ih VAChT ap Rdl nAChRalpha3 VGlut nAChRalpha5 nAChRbeta1 mbl ChAT bsh

Structure: lamina monopolar neuron
Monopolar, intrinsic unicolumnar neuron of the adult optic lobe that has its soma in the cell body rind of the lamina and connects the lamina to the medulla (Fischbach and Dittrich, 1989). It has a single major projection that projects along one optic cartridge in the lamina, crosses the first optic chiasm and terminates in the same cartridge in the medulla (Fischbach and Dittrich, 1989).
Identifier: FBbt:00003718
Synonyms: lamina monopolar cell; LMC; monopolar laminar cell
Parent terms: is a optic lobe intrinsic columnar neuron; is a optic lobe narrow field columnar neuron
Child terms with annotated genes: lamina monopolar neuron L1 (7); lamina monopolar neuron L2 (9); lamina monopolar neuron L3 (5); lamina monopolar neuron L4 (12); lamina monopolar neuron L5 (4)
